Disease: Sorsby fundus dystrophy
Species: Homo sapiens
Database: GenCC gene-disease validity submissions
Identifier: MONDO:0007640

Genes (1):
- TIMP3 (TIMP metallopeptidase inhibitor 3): strong (autosomal dominant, Ambry Genetics); definitive (autosomal dominant, ClinGen) PMID:1845973 PMID:7550309; strong (autosomal dominant, Labcorp Genetics (formerly Invitae)) PMID:9642234 PMID:10854443; supportive (autosomal dominant, Orphanet) PMID:7894485; 2 more
